microRNA set: STAG1
Species: Homo sapiens
Database: miEAA, TransmiR Transcription factors precursor

microRNAs (615):
hsa-mir-362, hsa-mir-4666a, hsa-mir-585, hsa-mir-6514, hsa-mir-762, hsa-mir-6837, hsa-mir-548n, hsa-mir-29c, hsa-mir-10396a, hsa-mir-6760, hsa-mir-26b, hsa-mir-6070, hsa-mir-6864, hsa-mir-4504, hsa-mir-4727, hsa-mir-548o-2, hsa-mir-3190, hsa-mir-943, hsa-mir-3155a, hsa-mir-4448, hsa-mir-218-2, hsa-mir-298, hsa-mir-551a, hsa-mir-5680, hsa-mir-1302-3,
hsa-mir-4642, hsa-mir-12136, hsa-mir-4712, hsa-mir-4787, hsa-mir-620, hsa-mir-4308, hsa-mir-193a, hsa-mir-4482, hsa-mir-7109, hsa-mir-497, hsa-mir-6816, hsa-mir-5571, hsa-mir-3177, hsa-mir-4637, hsa-mir-4785, hsa-mir-330, hsa-mir-8086, hsa-mir-6810, hsa-mir-147b, hsa-mir-548f-1, hsa-mir-500a, hsa-mir-1236, hsa-mir-222, hsa-mir-4434, hsa-mir-4723,
hsa-mir-7843, hsa-mir-1273c, hsa-mir-4500, hsa-mir-1469, hsa-mir-3529, hsa-mir-877, hsa-mir-4260, hsa-mir-6757, hsa-mir-4531, hsa-mir-148b, hsa-mir-4444-1, hsa-mir-4447, hsa-mir-521-1, hsa-mir-6749, hsa-mir-6759, hsa-mir-6859-3, hsa-mir-1294, hsa-mir-6844, hsa-mir-7974, hsa-mir-548ay, hsa-mir-6848, hsa-mir-6869, hsa-mir-4639, hsa-mir-4437, hsa-mir-4722,
hsa-mir-4320, hsa-mir-4513, hsa-mir-3148, hsa-mir-4476, hsa-mir-6885, hsa-mir-1302-10, hsa-mir-4784, hsa-mir-6860, hsa-mir-581, hsa-mir-21, hsa-mir-26a-1, hsa-mir-3179-3, hsa-mir-3194, hsa-mir-5692c-2, hsa-mir-1180, hsa-mir-1538, hsa-mir-6765, hsa-mir-6772, hsa-mir-2861, hsa-mir-101-2, hsa-mir-6125, hsa-mir-6746, hsa-mir-4478, hsa-mir-3120, hsa-mir-5581,
hsa-mir-663a, hsa-mir-6506, hsa-mir-939, hsa-mir-6081, hsa-mir-125b-1, hsa-mir-5190, hsa-mir-3158-2, hsa-mir-128-1, hsa-mir-4716, hsa-mir-4672, hsa-mir-10523, hsa-mir-561, hsa-mir-4741, hsa-mir-11401, hsa-mir-576, hsa-mir-3185, hsa-mir-370, hsa-mir-194-2, hsa-mir-17, hsa-mir-1825, hsa-mir-505, hsa-mir-7976, hsa-mir-10400, hsa-mir-4748, hsa-mir-1244-1,
hsa-mir-3137, hsa-mir-3140, hsa-mir-4267, hsa-mir-3170, hsa-mir-4263, hsa-mir-6829, hsa-mir-6798, hsa-mir-6871, hsa-mir-1228, hsa-let-7c, hsa-mir-6734, hsa-mir-5092, hsa-mir-6840, hsa-mir-6069, hsa-mir-2277, hsa-mir-6737, hsa-mir-1181, hsa-mir-4450, hsa-mir-3116-2, hsa-mir-4680, hsa-mir-548ax, hsa-mir-132, hsa-mir-1288, hsa-mir-4538, hsa-mir-3130-2,
hsa-mir-5009, hsa-mir-449a, hsa-mir-5087, hsa-mir-6774, hsa-mir-6513, hsa-mir-6817, hsa-mir-3162, hsa-mir-3960, hsa-mir-6892, hsa-mir-548u, hsa-mir-130a, hsa-mir-3671, hsa-mir-3153, hsa-mir-4730, hsa-mir-1909, hsa-mir-1284, hsa-mir-6805, hsa-mir-3125, hsa-mir-15b, hsa-mir-455, hsa-mir-1343, hsa-mir-1537, hsa-mir-6782, hsa-mir-6511b-2, hsa-mir-3180-5,
hsa-mir-492, hsa-mir-7845, hsa-mir-3127, hsa-mir-1200, hsa-mir-4473, hsa-mir-326, hsa-mir-1301, hsa-mir-5090, hsa-mir-6504, hsa-mir-6862-1, hsa-mir-1226, hsa-mir-646, hsa-mir-3692, hsa-mir-5088, hsa-mir-568, hsa-mir-4453, hsa-mir-3179-1, hsa-mir-153-1, hsa-mir-3677, hsa-mir-6773, hsa-mir-6887, hsa-mir-3975, hsa-mir-548l, hsa-mir-4449, hsa-mir-6842,
hsa-mir-185, hsa-mir-942, hsa-mir-621, hsa-mir-4466, hsa-mir-1233-1, hsa-mir-532, hsa-mir-335, hsa-mir-3615, hsa-mir-378i, hsa-mir-1199, hsa-mir-597, hsa-mir-5187, hsa-mir-6867, hsa-mir-138-1, hsa-mir-6819, hsa-mir-5583-2, hsa-mir-195, hsa-mir-502, hsa-mir-607, hsa-mir-129-1, hsa-mir-191, hsa-mir-658, hsa-mir-139, hsa-mir-6793, hsa-mir-4647,
hsa-mir-4665, hsa-mir-500b, hsa-mir-1184-3, hsa-mir-4287, hsa-mir-2355, hsa-mir-3155b, hsa-mir-3925, hsa-mir-12114, hsa-mir-155, hsa-mir-4999, hsa-mir-4474, hsa-mir-186, hsa-mir-6797, hsa-mir-7108, hsa-mir-3135a, hsa-mir-1245a, hsa-mir-567, hsa-mir-4695, hsa-mir-6879, hsa-mir-4470, hsa-mir-2116, hsa-mir-6739, hsa-mir-425, hsa-mir-1976, hsa-mir-4720,
hsa-mir-4296, hsa-mir-3167, hsa-mir-4274, hsa-mir-3662, hsa-mir-3122, hsa-mir-6129, hsa-mir-4739, hsa-mir-196a-2, hsa-mir-4671, hsa-mir-770, hsa-mir-548f-3, hsa-mir-3908, hsa-mir-4786, hsa-mir-92b, hsa-mir-6781, hsa-mir-4492, hsa-mir-7851, hsa-mir-4280, hsa-mir-548ac, hsa-mir-4507, hsa-mir-6893, hsa-mir-4721, hsa-mir-6889, hsa-mir-125b-2, hsa-mir-5704,
hsa-mir-4534, hsa-mir-1234, hsa-mir-3188, hsa-mir-18a, hsa-mir-4519, hsa-mir-7705, hsa-mir-6823, hsa-mir-9-3, hsa-mir-589, hsa-mir-6820, hsa-mir-6888, hsa-mir-3124, hsa-mir-6849, hsa-mir-3714, hsa-mir-4640, hsa-mir-3200, hsa-mir-221, hsa-mir-4315-1, hsa-mir-6787, hsa-mir-1184-2, hsa-mir-3658, hsa-mir-4652, hsa-mir-938, hsa-mir-3179-2, hsa-mir-15a,
hsa-mir-6818, hsa-mir-4480, hsa-mir-548k, hsa-mir-449c, hsa-mir-8089, hsa-let-7i, hsa-mir-6838, hsa-mir-151a, hsa-mir-19b-1, hsa-mir-24-1, hsa-mir-4481, hsa-mir-629, hsa-mir-5689, hsa-mir-4738, hsa-mir-4656, hsa-mir-4525, hsa-mir-592, hsa-mir-499a, hsa-mir-4724, hsa-mir-5001, hsa-mir-140, hsa-mir-12124, hsa-mir-4659b, hsa-mir-6880, hsa-mir-7157,
hsa-mir-3131, hsa-mir-4322, hsa-mir-6750, hsa-mir-6835, hsa-mir-6516, hsa-mir-196b, hsa-mir-3128, hsa-mir-150, hsa-mir-6068, hsa-mir-11399, hsa-mir-5787, hsa-mir-1287, hsa-mir-922, hsa-mir-101-1, hsa-mir-3157, hsa-mir-3684, hsa-mir-1233-2, hsa-mir-548ah, hsa-mir-1296, hsa-mir-181d, hsa-mir-193b, hsa-mir-569, hsa-mir-625, hsa-mir-4317, hsa-mir-6499,
hsa-mir-1470, hsa-mir-34a, hsa-mir-647, hsa-mir-548ak, hsa-mir-6080, hsa-mir-4324, hsa-mir-1290, hsa-mir-1278, hsa-mir-873, hsa-mir-4683, hsa-mir-1908, hsa-mir-6870, hsa-mir-4731, hsa-mir-8070, hsa-mir-7977, hsa-mir-8072, hsa-mir-6808, hsa-mir-192, hsa-mir-4485, hsa-mir-4793, hsa-mir-614, hsa-mir-4668, hsa-mir-661, hsa-mir-1237, hsa-mir-6845,
hsa-mir-3942, hsa-mir-199a-1, hsa-mir-4677, hsa-mir-4440, hsa-mir-181c, hsa-mir-3197, hsa-mir-10a, hsa-mir-7151, hsa-mir-6789, hsa-mir-3651, hsa-mir-1245b, hsa-mir-99a, hsa-mir-6730, hsa-mir-548e, hsa-mir-4698, hsa-mir-6832, hsa-mir-648, hsa-mir-6500, hsa-mir-638, hsa-mir-126, hsa-mir-4782, hsa-mir-4521, hsa-mir-6813, hsa-mir-27b, hsa-mir-4539,
hsa-mir-19a, hsa-mir-212, hsa-mir-6124, hsa-mir-544b, hsa-mir-1915, hsa-mir-4714, hsa-mir-449b, hsa-mir-5094, hsa-mir-3972, hsa-mir-3609, hsa-mir-4527, hsa-mir-3192, hsa-mir-3164, hsa-mir-92a-1, hsa-mir-6089-1, hsa-mir-548d-2, hsa-mir-3189, hsa-mir-8077, hsa-mir-3943, hsa-mir-7152, hsa-mir-3939, hsa-mir-3146, hsa-mir-660, hsa-mir-628, hsa-mir-580,
hsa-mir-6828, hsa-mir-3675, hsa-mir-6865, hsa-mir-4477b, hsa-mir-3913-1, hsa-mir-6082, hsa-mir-640, hsa-mir-4486, hsa-mir-4758, hsa-mir-6878, hsa-mir-578, hsa-mir-345, hsa-mir-4323, hsa-mir-1302-5, hsa-mir-365a, hsa-mir-5591, hsa-mir-10398, hsa-mir-548b, hsa-mir-522, hsa-mir-296, hsa-mir-4424, hsa-mir-553, hsa-mir-483, hsa-mir-6882, hsa-mir-6872,
hsa-mir-4316, hsa-mir-484, hsa-mir-6512, hsa-mir-3678, hsa-mir-6855, hsa-mir-3922, hsa-mir-196a-1, hsa-mir-4537, hsa-mir-601, hsa-mir-7847, hsa-mir-7155, hsa-mir-4664, hsa-mir-1914, hsa-mir-2278, hsa-mir-551b, hsa-mir-6748, hsa-mir-5703, hsa-mir-4644, hsa-mir-3160-1, hsa-mir-4488, hsa-mir-4540, hsa-mir-7854, hsa-mir-3150a, hsa-mir-137, hsa-mir-4256,
hsa-mir-1286, hsa-mir-6850, hsa-mir-4667, hsa-mir-7153, hsa-mir-4443, hsa-mir-4505, hsa-mir-4761, hsa-mir-874, hsa-mir-511, hsa-mir-4710, hsa-mir-1184-1, hsa-let-7g, hsa-mir-6877, hsa-mir-4526, hsa-mir-5708, hsa-mir-3666, hsa-mir-608, hsa-mir-6824, hsa-mir-8067, hsa-mir-760, hsa-mir-3183, hsa-mir-4729, hsa-mir-4425, hsa-mir-22, hsa-mir-675,
hsa-mir-761, hsa-mir-6775, hsa-mir-4706, hsa-mir-4254, hsa-mir-4681, hsa-mir-4467, hsa-mir-615, hsa-mir-6084, hsa-mir-6756, hsa-mir-759, hsa-mir-10393, hsa-mir-4771-2, hsa-mir-769, hsa-mir-9900, hsa-mir-4798, hsa-mir-152, hsa-mir-6794, hsa-mir-3648-2, hsa-mir-4764, hsa-mir-8064, hsa-let-7a-2, hsa-mir-6884, hsa-mir-3663, hsa-mir-3680-1, hsa-mir-6874,
hsa-mir-940, hsa-mir-548ar, hsa-mir-12119, hsa-mir-188, hsa-mir-339, hsa-mir-550a-1, hsa-mir-10392, hsa-mir-7855, hsa-mir-4749, hsa-mir-10525, hsa-mir-5091, hsa-mir-6791, hsa-mir-876, hsa-mir-4669, hsa-mir-4530, hsa-mir-6826, hsa-mir-6852, hsa-mir-623, hsa-mir-562, hsa-mir-6771, hsa-mir-4753, hsa-mir-548v, hsa-mir-4319, hsa-mir-1224, hsa-mir-6740,
hsa-mir-6815, hsa-mir-16-1, hsa-mir-6827, hsa-mir-23b, hsa-mir-6790, hsa-mir-611, hsa-mir-1243, hsa-mir-7844, hsa-mir-4687, hsa-mir-1227, hsa-mir-6843, hsa-mir-7161, hsa-mir-6800, hsa-mir-586, hsa-mir-4512, hsa-mir-4657, hsa-mir-548aq, hsa-mir-6745, hsa-mir-1322, hsa-mir-9-2, hsa-mir-2682, hsa-mir-9898, hsa-mir-103a-2, hsa-mir-1913, hsa-mir-4660,
hsa-mir-548aa-2, hsa-mir-5188, hsa-mir-1271, hsa-mir-10526, hsa-mir-6831, hsa-mir-20a, hsa-mir-3191, hsa-mir-202, hsa-mir-6825, hsa-mir-4421, hsa-mir-218-1, hsa-mir-4688, hsa-mir-1238, hsa-mir-6769a, hsa-mir-4655, hsa-mir-29b-2, hsa-mir-6731, hsa-mir-8078, hsa-mir-6784, hsa-mir-626, hsa-mir-7111, hsa-mir-6862-2, hsa-mir-16-2, hsa-mir-5697, hsa-mir-342,
hsa-mir-3126, hsa-mir-5691, hsa-mir-1229, hsa-mir-100, hsa-mir-3613, hsa-mir-6758, hsa-mir-320b-2, hsa-mir-598, hsa-mir-583, hsa-mir-6508, hsa-mir-3686, hsa-mir-501, hsa-mir-4528, hsa-mir-6812, hsa-mir-604
